GO term: gamma-aminobutyric acid:sodium:chloride symporter activity
Species: Xenopus laevis
Database: Gene Ontology annotations
Description: Enables the transfer of a solute or solutes from one side of a membrane to the other according to the reaction: gamma-aminobutyric acid(out) + Na+(out) + Cl-(out) = gamma-aminobutyric acid(in) + Na+(in) + Cl(in).
Identifier: GO:0005332
Synonyms: 4-aminobutanoate:sodium symporter activity; 4-aminobutyrate:sodium symporter activity; betaine/GABA:sodium symporter activity; GABA:sodium symporter activity; gamma-aminobutyric acid:sodium symporter activity
Parent terms: is a amino acid:sodium symporter activity; is a organic acid:sodium symporter activity; is a gamma-aminobutyric acid transmembrane transporter activity; is a secondary active monocarboxylate transmembrane transporter activity; is a sodium:chloride symporter activity
Aspect: molecular function
Evidence codes: IEA electronic annotation

Genes annotated directly (3):
- slc6a1.S (solute carrier family 6 (neurotransmitter transporter), member 1 S homeolog): enables, IEA
- slc6a12.L (solute carrier family 6 (neurotransmitter transporter), member 12 L homeolog): enables, IEA
- slc6a1l.S (solute carrier family 6 (neurotransmitter transporter), member 1 like S homeolog): enables, IEA
